Organism: Candida parapsilosis CDC317
Source: Gene Ontology annotations
Aspect: molecular function
Evidence codes: IEA electronic annotation

Genes annotated directly: enables, IEA (24):
CAP4, CBF1, CPAR2_108830, CPAR2_202090, CPAR2_801370, CPAR2_804580, CUP2, FHL1, FKH2, GAT1, GZF3, HAC1, HAP2, HAP43, MAC1, MET28, MET4, RCA1, REP1, RFX1, SFL1, SFL2, SFU1, SKO1

Further genes annotated to more specific terms (74):
AHR1, ARG81, ARG83, ASG1, CAP1, CAT8, CGA1, CPAR2_102000, CPAR2_107840, CPAR2_210620, CPAR2_302900, CPAR2_401480, CPAR2_401970, CPAR2_405260, CPAR2_405270, CPAR2_501290, CPAR2_501570, CPAR2_503620, CPAR2_602060, CPAR2_700900, CPAR2_704370, CPAR2_805700, CTA7, CTF1, CWT1,
DAL81, ECM22, FCR1, FGR27, GRF10, HAL9, HAP3, LEU3, LYS14, LYS143, LYS144, MRR1, PUT3, RGT1, SEF1, SEF2, SKN7, STB5, SUC1, SUT1, SWI6, TAC1, TEA1, UGA3, UME6,
UME7, UPC2, WAR1, WOR2, YOX1, ZCF10, ZCF11, ZCF13, ZCF16, ZCF17, ZCF19, ZCF20, ZCF21, ZCF23, ZCF27, ZCF29, ZCF3, ZCF30, ZCF31, ZCF35, ZCF38, ZCF8, ZCF9, ZNC1

GO term: DNA-binding transcription factor activity
A transcription regulator activity that modulates transcription of gene sets via selective and non-covalent binding to a specific double-stranded genomic DNA sequence (sometimes referred to as a motif) within a cis-regulatory region. Regulatory regions include promoters (proximal and distal) and enhancers. Genes are transcriptional units, and include bacterial operons.
Identifier: GO:0003700
Synonyms: DNA binding transcription factor activity; gene-specific transcription factor activity; sequence-specific DNA binding transcription factor activity
Parent terms: is a transcription regulator activity
Child terms with annotated genes: DNA-binding transcription factor activity, RNA polymerase II-specific (75); DNA-binding transcription activator activity (9)
